# adenylate cyclase-activating serotonin receptor signaling pathway

Organism: Homo sapiens
Source: Gene Ontology annotations
Aspect: biological process
Evidence codes: IDA direct assay

An adenylate cyclase-activating G protein-coupled receptor signaling pathway initiated by serotonin binding to its receptor, and ending with the regulation of a downstream cellular process.

Genes annotated directly (5):
- ADCY6 (adenylate cyclase 6): involved in, IDA PMID:17110384
- HTR6 (5-hydroxytryptamine receptor 6): involved in, IDA PMID:35714614; IDA PMID:36989299; IDA PMID:37327704
- GNAS (GNAS complex locus): involved in, IDA PMID:17110384
- HTR7 (5-hydroxytryptamine receptor 7): involved in, IDA PMID:35714614; IDA PMID:8226867
- HTR4 (5-hydroxytryptamine receptor 4): involved in, IDA PMID:35714614

Identifier: GO:0007192
Synonyms: serotonin receptor, adenylyl cyclase activating pathway
Parent terms: is a adenylate cyclase-activating G protein-coupled receptor signaling pathway; is a serotonin receptor signaling pathway
